microRNA set: IL20RB
Species: Homo sapiens
Database: miEAA, miRTarBase mature

microRNAs (30):
- hsa-miR-6832-5p
- hsa-miR-7977
- hsa-miR-224-5p
- hsa-miR-4446-5p
- hsa-miR-6760-3p
- hsa-miR-15b-3p
- hsa-miR-6823-5p
- hsa-miR-4704-3p
- hsa-miR-7161-5p
- hsa-miR-6840-3p
- hsa-miR-5586-3p
- hsa-miR-6764-5p
- hsa-miR-603
- hsa-miR-101-3p
- hsa-miR-597-5p
- hsa-miR-6879-3p
- hsa-miR-5003-3p
- hsa-miR-582-5p
- hsa-miR-296-3p
- hsa-miR-4732-5p
- hsa-miR-1915-3p
- hsa-miR-144-3p
- hsa-miR-5187-5p
- hsa-miR-505-3p
- hsa-miR-499b-5p
- hsa-miR-1183
- hsa-miR-8064
- hsa-miR-5187-3p
- hsa-miR-4726-3p
- hsa-miR-4494
